NDUFA11 (Homo sapiens): relations recorded in MSigDB transcription factor motif sets

NDUFA11 has its expression controlled by E2F1; MTF1; TFDP1.